Organism: Mus musculus
Source: Institute of Bioinformatics, Enrichment Map gene sets
Note: members projected from human orthologs

Genes (65):
- Mapk9 (mitogen-activated protein kinase 9)
- Ikbkb (inhibitor of kappaB kinase beta)
- Sptan1 (spectrin alpha, non-erythrocytic 1)
- Raf1 (Raf1 proto-oncogene, serine/threonine kinase)
- Fes (Fes proto-oncogene, tyrosine kinase)
- Map2k3 (mitogen-activated protein kinase kinase 3)
- Pik3r1 (phosphoinositide-3-kinase regulatory subunit 1)
- Ptpn6 (protein tyrosine phosphatase, non-receptor type 6)
- Stam2 (signal transducing adaptor molecule (SH3 domain and ITAM motif) 2)
- Bcl3 (B cell leukemia/lymphoma 3)
- Elk1 (ETS transcription factor ELK1)
- Ganab (alpha glucosidase 2 alpha neutral subunit)
- Stat5b (signal transducer and activator of transcription 5B)
- Mapk14 (mitogen-activated protein kinase 14)
- Mapk1 (mitogen-activated protein kinase 1)
- Csf2 (colony stimulating factor 2 (granulocyte-macrophage))
- Pfn1 (profilin 1)
- Ptprc (protein tyrosine phosphatase receptor type C)
- Crkl (Crk like proto-oncogene, adaptor protein)
- Map2k1 (mitogen-activated protein kinase kinase 1)
- Syk (spleen tyrosine kinase)
- Yes1 (YES proto-oncogene 1, Src family tyrosine kinase)
- Bcar1 (breast cancer anti-estrogen resistance 1)
- Hck (Hck proto-oncogene, Src family tyrosine kinase)
- Stam (signal transducing adaptor molecule (SH3 domain and ITAM motif) 1)
- Shc1 (src homology 2 domain-containing transforming protein C1)
- Akt1 (Akt serine/threonine kinase 1)
- Prkca (protein kinase C, alpha)
- Park7 (Parkinson disease (autosomal recessive, early onset) 7)
- Rack1 (receptor for activated C kinase 1)
- Vav1 (vav guanine nucleotide exchange factor 1)
- Gsk3b (glycogen synthase kinase 3 beta)
- Tgfbr3 (transforming growth factor, beta receptor III)
- Map2k2 (mitogen-activated protein kinase kinase 2)
- Lyn (Lyn proto-oncogene, Src family tyrosine kinase)
- Gab1 (growth factor receptor bound protein 2-associated protein 1)
- Gsk3a (glycogen synthase kinase 3 alpha)
- Cct5 (chaperonin containing TCP1 subunit 5)
- Hnrnph1 (heterogeneous nuclear ribonucleoprotein H1)
- Mapk3 (mitogen-activated protein kinase 3)
- Sh2b2 (SH2B adaptor protein 2)
- Creb1 (cAMP responsive element binding protein 1)
- Rps6ka2 (ribosomal protein S6 kinase A2)
- Stat1 (signal transducer and activator of transcription 1)
- Pik3r2 (phosphoinositide-3-kinase regulatory subunit 2)
- Bad (BCL2-associated agonist of cell death)
- Cbl (Cbl proto-oncogene)
- Grb2 (growth factor receptor bound protein 2)
- Mapk8 (mitogen-activated protein kinase 8)
- Map2k6 (mitogen-activated protein kinase kinase 6)
- Slc2a1 (solute carrier family 2 (facilitated glucose transporter), member 1)
- Ezr (ezrin)
- Chuk (conserved helix-loop-helix ubiquitous kinase)
- Pdia3 (protein disulfide isomerase associated 3)
- Prdx3 (peroxiredoxin 3)
- Plcg1 (phospholipase C, gamma 1)
- Stat5a (signal transducer and activator of transcription 5A)
- Jak2 (Janus kinase 2)
- Csf2ra (colony stimulating factor 2 receptor, alpha, low-affinity (granulocyte-macrophage))
- Nfkbia (nuclear factor of kappa light polypeptide gene enhancer in B cells inhibitor, alpha)
- Dpysl2 (dihydropyrimidinase-like 2)
- Pxn (paxillin)
- Stat3 (signal transducer and activator of transcription 3)
- Tgfb1 (transforming growth factor, beta 1)
- Csf2rb2 (colony stimulating factor 2 receptor, beta 2, low-affinity (granulocyte-macrophage))

Pathway: GM-CSF
